Organism: Mus musculus
Source: miEAA, miRWalk GO mature

microRNAs (18):
mmu-let-7b-5p, mmu-miR-124-3p, mmu-miR-149-5p, mmu-miR-15a-5p, mmu-miR-17-5p, mmu-miR-190a-5p, mmu-miR-19b-3p, mmu-miR-223-3p, mmu-miR-24-3p, mmu-miR-26a-5p, mmu-miR-301b-3p, mmu-miR-30e-5p, mmu-miR-324-3p, mmu-miR-340-5p, mmu-miR-34b-5p, mmu-miR-425-5p, mmu-miR-541-5p, mmu-miR-9-5p

microRNA set: GO0022604 regulation of cell morphogenesis
